Organism: Caenorhabditis elegans
Source: WormBase anatomy annotations

Genes expressed here (1):
- efa-6 (Exchange factor for Arf-6): WBPaper00055285

Structure: U.la
post-embryonic cell of pedigree U.la
Identifier: WBbt:0007387
Parent terms: is a post-embryonic cell
